# P02755 Methylmalonyl pathway

Organism: Homo sapiens
Source: miEAA, miRWalk Pathways mature

microRNAs (6):
hsa-let-7b-5p hsa-miR-455-5p hsa-miR-615-3p hsa-miR-155-5p hsa-miR-26b-5p hsa-miR-378a-3p
